# GO0009235 cobalamin metabolic process

Organism: Mus musculus
Source: miEAA, miRWalk GO mature

microRNAs (2):
- mmu-miR-136-5p
- mmu-miR-223-3p
